Organism: Danio rerio
Source: FishEnrichr library GO Biological Process 2018
Set type: genes annotated to a Gene Ontology biological process

Genes (26):
- arhgap12a (Rho GTPase activating protein 12a)
- arhgap12b (Rho GTPase activating protein 12b)
- arhgap15 (Rho GTPase activating protein 15)
- arhgap27 (Rho GTPase activating protein 27)
- arhgap27l (Rho GTPase activating protein 27, like)
- atp5if1a (ATP synthase inhibitory factor subunit 1a)
- atp5if1b (ATP synthase inhibitory factor subunit 1b)
- efna5b (ephrin A5b)
- ek1 (eph-like kinase 1)
- ephb3a (eph receptor B3a)
- plxna1a (plexin A1a)
- plxna1b (plexin A1b)
- plxna2 (plexin A2)
- plxna3 (plexin A3)
- plxna4 (plexin A4)
- plxnb1a (plexin b1a)
- plxnb1b (plexin b1b)
- plxnb2a.1 (plexin b2a, tandem duplicate 1)
- plxnb2b (plexin b2b)
- plxnb3 (plexin B3)
- plxnc1 (plexin C1)
- popdc1 (popeye domain cAMP effector 1)
- rab3gap2 (RAB3 GTPase activating protein subunit 2 (non-catalytic))
- si:ch211-127b11
- si:dkey-183c2
- wrn (WRN RecQ like helicase)

Gene set: regulation of hydrolase activity (GO:0051336)
